# ZNF671 (zinc finger protein 671)

Organism: Homo sapiens
Source: ChEA3 tissue library, other lower GI
Content: genes co-expressed with the factor in samples of this tissue

Co-expressed genes (300):
POU5F1P5 EIF4EP2 RP11-512M8.5 RP11-2H8.3 CAPZA3 GAPDHP29 FKBP4P6 RP1-102E24.6 ABCD1P2 HNRNPA3P5 IGKV1D-42 AC104076.2 PSMC1P2 HSPD1P11 YWHAZP7 KRT18P47 KRT18P3 KRT8P49 FAF1 MLLT10 LKAAEAR1 FANCC SPDYE3 TMPPE ZNF134
AC009299.5 DRD2 SLC22A9 PMS2P10 RPL29P22 STK32A RPL12P33 STAC RP3-378P9.2 RP11-347C12.1 VGLL1 TAL1 LGI1 GOLGA2P11 ENPP6 AC138645.2 GPR75 RP1-140J1.4 KLHDC7A ARHGAP15 ZBTB37 WNT3 CDC14B RP11-546M4.1 PRR5-ARHGAP8
H4C12 FBXO38 CAMP RP11-561C5.4 STARD8 PTMAP1 RNF6 RPL21P39 GADL1 ELF2 RPL3P7 RP11-685B14.1 PDE4D H1-12P BLTP1 USP6NL RP11-231P20.2 CCDC15 INSL3 RNF17 KANSL2 EIF4A1P2 CLASP2 ZNF304 DOCK9
ZNF525 ATRNL1 MPDZ REPS1 RAD52 CDRT4 ATF7IP OR7C1 NPIPA8 RP11-671E7.1 CEP192 CLASP1 RPS3AP41 OOEP FBXL4 USP28 DMXL1 RP11-536C10.3 RP11-362F19.2 ZNF616 IL19 PPM1D KIDINS220 USP6 RAPGEF2
RP11-74C1.2 HOXA10-HOXA9 RP11-706O15.8 RAP1GDS1 REV1 DPPA2P4 MGA COX15 NCOA2 PLAG1 VPS8 ARFGEF1 CYP39A1 COP1 ARID2 APC DISP1 EXOC2 CTD-2265D6.2 NUP160 PMS2 USP34 LRRN3 DOP1A GAB1
AP3B1 ZC3H11D TET1 ANKRD50 USP24 SPHAR CNTNAP2 NBAS PCF11 GAPDHP44 ALKBH1 HDAC1P1 ZNF638 FGF13 ASH1L RAPGEF4 POMK RALGAPA1 ANKRD17 ZNF518B PARP8 RP5-1132H15.3 ZNF91 ZNF594 TMSB4XP2
EML4 TET2 NBEA KRT8P42 RP11-218F4.2 POFUT3 ZSCAN12 RP11-767L7.1 ZNF14 ICE1 NUP133 HECTD1 MTRNR2L11 MBD5 DICER1 RTTN TRIM44 CAND1 ANO7L1 TASOR2 SPG11 DCAF1 ZZZ3 ZBED6 MSH6
ANK1 UBR5 AP3M2 PHF20L1 ZNF587B PLEKHG1 ARHGAP28 RBM12 RICTOR ROBO2 CLDN20 TRAPPC11 BMPR1A ARHGAP5 MED23 NR2C2 AC092881.1 PPIP5K2 ATP7A SRD5A1 AC124312.1 N4BP2 HNRNPA1P29 RP11-5N19.3 ERCC6
ZEB2 LRBA RPL17P19 CCDC88A RLF TRIP12 NECTIN3 RPL21P109 SPIN2A PEX7 ADNP2 GLYATL3 MYO18A RP11-713H12.2 ZNF521 PGBD2 BIRC6 B3GALT2 EIF4B PDE4DIP KMT2E LRP6 MAP2K4 TAS2R64P ATAD2B
KLRB1 COL19A1 DST ATAD2 RP11-597D13.7 GTF2I ADGRB3 BRWD1 RP11-797J4.1 RELCH WDR74 KRT8P1 NCBP1 PTPRK SP1 CTD-2132N18.3 ZNF608 DSE GHR STAG1 MDN1 PDE5A ZNF644 HACD3 DMXL2
CUL3 MTND6P32 KDM5B SCAF8 UBR3 KCNT2 ADGRL3 ADGRL2 FAM135B MAP3K4 ZNF417 NUP205 ZNF462 POU2F1 CNTN4 ACSM1 EXOC4 RP11-52I18.1 DENND4C HERC1 ZNF805 MTPAP PHF3 GDI2P2 ASB14
UHRF2 RP11-481H12.1 RIF1 GUF1 ZNF45 KIF17 RP11-648L3.1 NPAT NFX1 PEG3 MBNL3 AC005822.1 LIFR SETD2 UXS1 ARIH1 SOX11 THAP12 MYCBP2 ZBTB40 SETX RP11-491H9.3 TAS2R43 DNAH14 SMAD2
